abnormal interferon level
Mus musculus (genes given as human orthologs), Harmonizome dataset MPO Gene-Phenotype Associations

deviation from the normal levels of proteins secreted by vertebrate cells in response to a wide variety of inducers; they confer resistance against many different viruses, inhibit proliferation of normal and malignant cells, impede multiplication of intracellular parasites, enhance macrophage and granulocyte phagocytosis, augment natural killer cell activity, and show several other immunomodulatory functions (Mammalian Phenotype Ontology, MP_0008750)

Link: http://www.informatics.jax.org/searches/Phat.cgi?id=MP:0008750
Set type: phenotype
Association: gene-phenotype associations from phenotyping studies of knockout mice
Measurement: association by various assays depending on phenotype

Genes (91):
ADAR, ATF2, BCL2L12, CAV1, CCL13, CCR1, CD19, CD28, CD44, CGAS, CXCL10, CXCL16, CXCR3, DGKZ, DHX58, DUSP1, FLT3, FOXP3, GIMAP1-GIMAP5, GNAI2, GPR183, ICOS, ICOSLG, IFIH1, IFNB1,
IFNGR1, IL10, IL10RA, IL12A, IL12B, IL12RB1, IL18, IL2, IL25, IL27RA, IL4R, IL6, IRAK4, IRF1, IRF3, IRF7, KIT, LGALS3BP, LILRB4, LTA, LYN, MAP3K14, MAVS, MMP9, MST1R,
MTA2, MUC5AC, MYD88, NFIL3, NOD2, OASL, PACSIN1, PCSK1, PELI1, PILRB, PRF1, PTPN6, RAB27A, RAMP1, RELB, RHBDD3, RIGI, RIOX2, RSAD2, RUNX3, SAMSN1, SFTPA1, SIRT3, SOCS1, SOCS2,
STAT1, STAT4, STING1, STX11, TICAM1, TLR3, TLR7, TNF, TNFRSF10A, TP53, TREM2, TRPM2, UNC93B1, USP18, USP21, VAV1
